Gene set: Anhidrosis
Species: Homo sapiens
Database: Enrichr library Jensen DISEASES
Set type: genes associated with a disease
Resource: http://diseases.jensenlab.org/

Genes (9):
ALOXE3, AQP5, BEST2, NAA50, NGF, NGFR, NIPAL4, NTRK1, PNPLA1
